Gene set: PMC10385841__F4
Species: Homo sapiens
Database: Harmonizome dataset PFOCR Pathway Figure Associations 2024
Description: Rotavirus interactions with the host innate immune system (Pathway Figure Optical Character Recognition, )
Study: PMC10385841
Link: https://pfocr.wikipathways.org/figures/PMC10385841__F4.html
Set type: pathway
Association: protein-pathway associations extracted from figures in published literature
Measurement: association by literature curation

Genes (13):
- CCL25 (C-C motif chemokine ligand 25)
- CCL28 (C-C motif chemokine ligand 28)
- IFNAR1 (interferon alpha and beta receptor subunit 1)
- IFNAR2 (interferon alpha and beta receptor subunit 2)
- IFNE (interferon epsilon)
- IL6 (interleukin 6)
- IRF3 (interferon regulatory factor 3)
- IRF9 (interferon regulatory factor 9)
- MAVS (mitochondrial antiviral signaling protein)
- MX1 (MX dynamin like GTPase 1)
- OAS1 (2'-5'-oligoadenylate synthetase 1)
- STAT1 (signal transducer and activator of transcription 1)
- STAT2 (signal transducer and activator of transcription 2)
